# enzyme activity reduced WBPhenotype:0000124

Organism: Caenorhabditis elegans
Source: WormEnrichr library Phenotypes WormBase 2018
Set type: genes associated with a phenotype

Genes (44):
ace-1, ace-2, apy-1, asps-1, atgl-1, C35D10.17, cdc-48.3, cha-1, ckr-2, cox-4, cox-5A, ctl-1, ctl-2, ctl-3, daf-16, daf-18, dpy-17, eat-6, F56A4.3, ftt-2, ges-1, gspd-1, gst-10, gst-24, gst-5,
gst-6, gst-8, gus-1, lipl-4, M117.3, mtm-1, mtm-3, nuc-1, odc-1, par-5, pcm-1, pho-1, pmk-1, polq-1, pop-1, sir-2.1, trx-2, uggt-1, ung-1
